Organism: Homo sapiens
Source: ChEA3 tissue library, cervix
Content: genes co-expressed with the factor in samples of this tissue

Co-expressed genes (300):
BTF3, TTC1, C11orf98, EIF3H, MESD, DYNLRB1, HPRT1, TBCA, DNAJC8, DYNLL1, UBE2A, PFDN1, BCCIP, CTBP2, SNW1, TAF3, DAZAP2, SRP14, MRPL14, PSMD10, RPL11, RTF2, RSL1D1, TSG101, SF3B5,
NDUFAB1, FUNDC2, MFAP1, OST4, GRB2, SNRPF, THOC7, RPS4X, RHOA, ATP5PB, BCAS2, PSMD7, PDCL, PAF1, NSA2, S100A11, PSMA4, RPL39L, TOMM6, TRIP4, CHMP4B, EIF3I, NUBP1, LYAR, CAPZB,
CWC27, PSMB2, PSMC2, NDUFB8, MYL12B, RPL35, ARPC3, RAB2A, RAC1, ATP5PO, LEO1, PSMG2, TNIP2, SOD1, HNRNPM, S100A10, NUTF2, NSMCE1, TTF1, RTRAF, CFDP1, SAP18, RPL36AL, GTF3C6, MAPK1IP1L,
RPL24, UBB, MRPL47, TIMP1, UBA52, SERF2, NDUFA12, RGS19, RPS20, SUPT4H1, CNBP, ACP1, PSMB6, ZMAT2, ANXA5, TAF9, EIF3K, RP11-134F2.8, MRPL22, MAPRE1, HSBP1, TRMT112, CWC22, ABRAXAS2, SNRPB2,
PARK7, PSMB7, DCTN6, CTNNBL1, FAM50B, POLR2K, DAD1, DENND2D, PDZD11, EI24, PSMB1, SSB, CETN2, CACYBP, GNG5, BRK1, GNPDA1, PPP6C, RPS25, SPCS2, NHP2, SH3BGRL3, SNX3, BANF1, TMEM51,
RPL26, ATP6V1G1, SPG21, PTRHD1, HMGB2, PPIL1, RPL27, SUMO3, RPL35A, TALDO1, RALA, PSMB3, SNRPD3, UBL5, NACA, OAZ1, SEC11C, ABCF1, C11orf58, RAB32, PFDN2, TMCO1, NOL7, RBM18, CSTB,
GOLGA7, COXFA4, CREG1, CLINT1, TMEM50A, RAB8A, ATP5PF, NDUFAF2, COA6, ANP32A, PEPD, ATP5F1C, COX6B1, MEA1, LGALS3, PSMA6, CDK7, SLC39A8, RAB7A, UBE2N, RPL15, MTHFS, PSMC4, RPS23, GSTO1,
SF3B6, NDUFB4, EIF3J, FAU, HMGN5, WDR83OS, SLC25A5, VPS26A, RPS12, NDUFA6, PDCD5, APEX1, UQCR10, ESD, SNU13, BLVRA, FKBP3, TIMM10, SMIM20, IL18, ATP5MG, MRPL1, RPL26L1, NUDC, KGD4,
CDK11B, RP11-49K24.6, ATP6V0E1, RPLP1, ATP6V1F, PSTPIP2, VAMP8, COMMD10, TCEAL4, MRPL44, DNTTIP1, GLOD4, OPN3, EAPP, COTL1, SEC23B, TMOD3, MRPL51, STIP1, AATF, AB019441.29, NDUFB3, SLFN11, WBP11, TXN,
PSMA2, ATP6V1E1, POMP, MORF4L1, SUMO2, BOLA2, PPIL4, SDHD, VMA22, IFNGR2, MYL6, RPS4XP13, RPL21P7, COMT, GTF2A2, RPS18, H3-3A, SEC62, PPP2R3C, PRDX6, PSMA7, ZCCHC10, UPRT, CEP20, TMT1B,
ITGB1BP1, ARPC1A, MAGOH, BRCC3, YWHAH, CTR9, LZIC, HNRNPH2, AK4P1, RPS3AP47, PWP1, CCNK, CISD2, SYF2, FXN, ALAS1, RPS28, MGST2, RSL24D1, LAMTOR2, AGTRAP, RP11-796G6.1, ZC3H15, TRMT6, PTGR1,
MRM2, ZCRB1, NDUFS4, COMMD9, PSME1, NOP10, YBX1, RPA2, SEC61G, PAK1IP1, POLE3, RP11-234B24.6, MRPS17, VBP1, GLRX2, DNAJA1, TMEM156, AMMECR1, EIF2S2P4, NEDD8, ARL13B, SNX2, CENPW, IER3IP1, LIMS1

Transcription factor: CTCF (CCCTC-binding factor)
